# Depressed mood

Organism: Homo sapiens
Source: DisGeNET, all sources
Class: Mental or Behavioral Dysfunction

Score 0.3 or more (15):
AVP, CRP, ACE, CXCL8, S100A10, SLC6A4, CHRNA4, CALCA, MYD88, KYAT1, ORM1, PTX3, TRIM69, SELP, TYK2

Score 0.1 to 0.3 (78):
AGRP, APOE, AR, OPN1SW, BDNF, CAT, CECR, CNR1, COMT, CREB1, CRH, CRHR1, CYP2D6, DRD2, DRD4, ESR1, FKBP5, GAD1, GATA3, GDNF, GRIN2B, NR3C1, GRM5, HCRT, HTR1A,
HTR2A, HTR2C, IFNA1, IFNA13, IFNG, IGF1, IL1B, IL6, IL10, IDO1, KCNK2, KRT7, LEP, LIPA, LTBP3, MAOA, NR3C2, MTHFR, NPY, NTRK2, OPRK1, OXTR, P2RX7, PAEP, ABCB1,
PTGS2, S100B, SLC6A2, SLC6A3, SNCA, STAR, TAC1, TAL1, THAS, TNF, TPH1, VEGFA, ENDOU, ARTN, ADIPOQ, SIRT1, DISC1, REM1, GAL, SCLY, ATF7IP, NLRP3, EXOSC6, TPH2, COPD,
ECT, LINC02210-CRHR1, LOC110806262

Score below 0.1, mostly text-mined (1367):
ELK3, FLT4, IL1A, IL18, SMCP, NFE2L2, SERPINE1, POMC, PRL, REN, SGCA, TLR4, TP53, PKD2L1, CLOCK, MOCOS, ZC4H2, FGF2, FKBP4, GRIA1, IL17A, MT-CO2, NGF, PIK3CA, PIK3CB,
PIK3CD, PIK3CG, MTCO2P12, ALB, TSPO, CACNA1C, CYP2C19, EGFR, GAD2, GSK3B, INSRR, NOS1, PON1, MAPK1, PVALB, SORT1, ACAD8, PCLO, BICC1, BDNF-AS, AKT1, BMAL1, ARSD, CUX1, DRD3,
GABPA, GFAP, HP, HTR1B, HTR3A, IL2, PDE4A, CCL2, SLC18A2, STAT3, TNFRSF1A, KL, WASF2, COPE, SIRT2, ACHE, AGTR1, DST, BRCA1, CNR2, CSF2, CYP2B6, CYP19A1, ESR2, FAAH,
FMR1, HMGB1, LAMC2, MAOB, NOS2, NOS3, PAFAH1B1, PDE4B, PGC, MAPK3, TGFB1, TRH, VGF, TRPV1, YWHAE, PER2, WASF1, ADAMTS2, SIGMAR1, CRTC1, SF3B1, GDE1, TET2, FTO, EBPL,
ASXL1, MCIDAS, MIR132, APP, KLK3, BCHE, BCL2, CASP1, CHRM2, CTNNB1, DAPK1, ATN1, EPHB1, EPHB2, GNB3, IFNB1, IL4, IL13, MARS1, MMP9, NTF3, P4HB, CNTN3, CFP, PPARG,
RORA, SHBG, SMPD1, SST, TNFRSF1B, GRAP2, HOMER1, BAG3, CYTIP, CARTPT, CRTAP, C1QL1, CIT, SYNE1, PLA2G15, ACSS2, SLA2, ACCS, UBXN11, ARSI, MIR221, PSS, MIR1202, PERCC1, ACTB,
ADORA2A, ADRA1A, ADRA2A, ADRA2B, AGT, AMD1, AMD1P2, APRT, FAS, ATM, BMP1, BRS3, CASP3, CHM, CORT, MAPK14, CCN2, DBH, DIO1, DPYSL2, DRD1, DUSP1, LPAR1, EDNRA, EPO,
MTOR, GABRB3, GAP43, GBA1, GCG, MCHR1, GPR42, GRIK4, GRIN2A, GRM7, HCRTR2, CFH, NRG1, HSD11B1, HSP90AA1, HTR4, HTR7, IGF2, LCN2, LGALS3, LRP2, MAPT, MECP2, MFAP1, ATXN3,
MMP2, MTR, MTNR1B, NCAM1, NTF4, NUCB2, OPRM1, P2RX4, PAM, PDYN, PLA2G1B, PPARD, PROS1, RELN, PSEN1, PSMD9, PTEN, RARA, S100A1, CCL3, SGK1, SLC1A2, SMS, SOD1, SSTR4,
SULT1E1, TDO2, TERC, TIMP2, CLDN5, TNFAIP3, TNNI3, TTN, TXN, TYMS, APLN, PER3, LPAR2, CXCR6, SDS, WDHD1, KLK8, NLRP1, MCF2L, TGDS, TPSG1, PYCARD, PADI1, SIAE, AHI1,
SLC6A15, RETN, LXN, ACKR3, SLC17A7, PDIA2, DTNBP1, OR2AG1, OPN5, STIN2-VNTR, ABL1, ADCY5, ADCY7, ADH1B, ADM, AMH, AMY1A, AMY1B, AMY1C, APOA4, ARSA, ATP12A, ATP4A, ATP7B, CCND1,
BPI, SERPING1, CAD, CALR, CAMK2A, CAMK2B, CAMP, CD38, CDK6, CDKN1C, CDKN2A, CTSC, CHAT, CHRNB4, CISH, CNTF, CPE, CRHBP, CRHR2, CRK, CRY2, CSTA, CYBB, CYP2C9, CYP3A4,
DIO3, DLX4, DNASE1L3, EIF4E, EIF4EBP1, DMTN, ETV3, F2R, FGFR1, FOXO3, FLNA, FOS, FOSB, MSTN, GH1, CBLIF, GLI1, GLI3, GLO1, GLP1R, GLS, GNAQ, GPT, GPX1, GRIA2,
GRIA3, GRIN1, GRIN2D, GRM2, CXCL1, GSTM1, GTS, GYPA, HARS1, HTT, HDAC2, HIF1A, HLA-B, HMOX1, HOXD13, HTR6, ICAM1, IDS, IFNA2, IFNAR1, IGF1R, IL5, STMN1, LGALS1, LIFR,
LIMK1, LPP, MBP, MC4R, MCL1, MEFV, MEN1, MPO, MT2A, NOTCH1, NPPA, NRGN, OGG1, P2RX3, SERPINB2, PCNA, PDE1B, PDGFB, SERPINF1, PEG3, PLAT, PLG, PLXNA2, PMCH, PNN,
PPARA, PTH, RAC1, REST, BRD2, TSPAN31, SAT1, CCL4, CCL11, SRSF5, SLC2A1, SLC18A1, SULT1A1, TACR1, TCF4, TCN1, TERT, TIMP1, TRPC3, TST, TTR, UCN, VDR, WFS1, YWHAZ,
CNBP, ZMYM2, ST8SIA4, AIMP2, SRPX, TNFSF11, BECN1, GALR2, TIMELESS, SELENBP1, SYT7, HGS, GPR50, COX5A, NRXN1, NTN1, MAGED1, BCAR1, PPM1F, NOS1AP, HDAC9, MED12, ABCC9, CEBPZ, RAPGEF3,
AHSA1, PPARGC1A, RAPGEF4, CD160, MYT1L, TBC1D9, SYNM, DICER1, ARIH1, RNF19A, TSKU, POLDIP2, B3GAT1, MORC1, DESI1, NANS, CCHCR1, DDIT4, TRIT1, IMPACT, SAGE1, NDRG2, GPR158, GER, GOLPH3,
NOD2, DCLRE1C, PINK1, MCPH1, TET1, IL33, OSR1, CD200R1, RSS, DCANP1, PLB1, SLC35G1, TMPRSS6, DDX53, ANKK1, IFNL3, MIR134, MIR137, MIR146A, MIR155, MIR21, MDD1, NPS, CCR2, AD10,
C20orf181, TEMPS, LOC107987479, SERPINA3, ABCA1, ACACA, ACR, ACOX1, ACTA2, ACTG1, ACTG2, ADAM10, ADCY1, ADCY8, ADCYAP1, ADCYAP1R1, PARP1, ADRA2C, ADRB1, ADRB2, ADRB3, GRK2, AP2B1, TLE5, AGTR2,
APLNR, AHR, ALDH2, ALDH3A1, ALOX5, ALOX5AP, ALPL, AMPD1, AMPD3, AMT, ANK1, ANXA4, AOAH, APOF, APOA1, APOA2, APOB, FASLG, AQP4, ARRB1, ASIP, ASMT, ASPA, ATF3, ATP5F1A,
ALDH7A1, ATP6V1B2, AVPR1A, AVPR1B, AZGP1, B2M, BAX, CFB, BGLAP, BMP6, BRCA2, BSG, BST1, C3, CA2, CA12, CACNA1E, SLC25A20, CALB1, CALB2, CALCR, CALD1, CALM1, CALM2, CALM3,
CAMK2G, CAPN1, CAPN2, CAPS, RUNX1T1, CBS, CCK, KRIT1, FLVCR2, CD1A, CD6, MS4A1, CD36, CD68, CD70, CD81, CDH13, CDK5, CDK7, CDKN2C, CDR1, CFL1, AKR1C4, CHRM3, CHRNA5,
CHRNB2, CLU, CLTA, CMKLR1, CNC2, COL9A1, COL9A2, COL9A3, COMP, MAP3K8, COX4I1, COX8A, CPOX, CPT1A, CR1, ATF2, CRY1, CRYGD, CS, CSE1L, CSF1, CSF1R, CSF3, CSPG4, CST3,
CTLA4, CTNND1, CTRL, CX3CR1, CYB561, CYP2D7, CYP2E1, DAO, DBI, DCTN1, AKR1C2, GADD45A, DDIT3, DDT, DECR1, DEFB1, DLD, DLG4, DLX3, DNAH8, DNASE1, DPP4, TSC22D3, E2F1, EDA,
EDN1, EEF1B2P2, EEF2, EGF, EGR1, EGR3, ELANE, ELAVL2, ELK1, ELN, ENG, EPHA4, EPHA5, STX2, ERBB4, ETFA, ETS2, EYA1, EZH2, F3, FABP7, FANCD2, ACSL4, FAP, FAT1,
FBLN2, FDPS, FES, FGD1, FGF9, FGF13, FGFR3, FHIT, FOXL1, FOXO1, FOLH1, FSHMD1A, NR5A1, ACKR1, GABRA6, GALC, GALR1, GC, GCH1, GHSR, GJA1, GCLC, GLUL, GPI, GPM6A,
GPR17, GPER1, GPR39, FFAR1, GPX4, GRIA4, GRIK2, GRIK3, GRM3, GRM4, GRM8, CXCL2, GSN, GSTP1, GTF2I, GYPB, GYPC, GYPE, GUCY2D, H1-0, HBM, SERPIND1, HCLS1, HINT1, SLC29A2,
PRMT1, HSPA2, HSPA4, HSPA8, HSP90AB1, HTR5A, TNC, IRF8, IGFALS, IGFBP1, IGFBP2, IGFBP7, IKBKB, IL1RN, IL2RA, IL2RB, IL6R, CXCR2, IL15, INPPL1, INSR, IRF2, IRF6, ISG20, ITGA9,
ITGAL, ITGB2, ITGB3, ITK, JAK2, KCNJ6, KDR, KIT, KLK1, KRAS, KRT8, KTN1, LAD1, LBP, LDHA, LEPR, LGALS3BP, LIG3, LTA4H, LTA, LY6E, M6PR, MARCKS, MXD1, SMAD2,
MAG, MAP6, MARK3, MAX, MBNL1, MC1R, MDH2, ME1, MEF2A, MEIS1, KITLG, MIF, MKI67, TRPM1, MME, MMP7, MMP12, MOG, MPG, MSMB, MT3, MTHFD1, MTTP, MTRR, MUC1,
MUSK, MUTYH, MVD, MYBPH, MYLK, NARS1, NDUFS4, NELL1, NEFL, NF2, NFE2, NFKB1, NGFR, NHS, NOTCH2, NPC1, NPPC, NPTX2, NPY2R, NRAS, NRTN, NT5E, NTRK1, NTRK3, NTS,
OAS2, OAT, OCA2, TNFRSF11B, OPRL1, OTX2, OXT, P2RX1, P2RX5, P2RY1, P2RY2, PAH, PRKN, PAWR, PCBD1, SERPINA5, PCNT, PDC, PDGFA, PDK1, PDPK1, PER1, PF4, PFN1, PGD,
PGF, PGR, SERPINA1, PIGR, PIK3R1, PITX2, PLA2G2A, PLA2G4A, PLAG1, PLAU, PLXNB1, PNOC, POLG, PPBP, PPP1R3C, PPP2CA, PPP2R2B, PRCP, PRD, PREP, PRKAA1, PRKAA2, PRKAB1, PRKAR1A, PRKCB,
MAPK8, MAP2K5, PRLR, PSPN, WNK3, PYY, PSMC5, PSPH, PTGDS, PTGS1, PTPN4, PTPRC, RAP1A, RAPSN, REG1A, RELA, RFC2, RGS2, RGS7, RGS10, RNF5, RNH1, ROS1, RPL17, RPL34,
RPS6KA3, RYR1, RYR2, S100A8, S100A12, SAA1, ATXN2, ATXN7, SCD, SCN8A, SCN10A, CCL5, CCL18, CCL24, SDHD, SELENOP, SFSWAP, ST3GAL4, SIM1, SKP2, SLC1A3, SLC2A4, SLC5A2, SLC6A8, SLC8A1,
SLC9A1, SLC12A2, SLC16A1, SLC22A3, SNAI1, SOAT1, SOD2, SORL1, SOX2, SPAST, SPINK1, SPOCK1, SRI, SREBF1, SRF, SRM, TRIM21, STAT1, STAT6, STXBP3, SULT2A1, ABCC8, VAMP7, SYN1, SYP,
SYT1, TACR2, TACR3, TAT, TBCA, TBP, TBX5, HNF1A, TCF3, TCF7L2, ZEB1, TCOF1, TRD, TMBIM6, TFAP2B, TFF3, TGFA, TGFBI, TGFBR3, THOP1, THPO, TLE1, TLR3, TLR5, HSP90B1,
TRAF6, HSP90B2P, TSNAX, TSPYL1, PHLDA2, TWIST1, UBE2D1, UBE2I, UCHL1, UCP2, UGCG, UQCRB, VCAM1, VIPR2, VLDLR, XBP1, XK, ZNF80, FZD5, MANF, PLA2G7, GHS, MAFK, FXR1, ARID1A,
FZD1, FZD4, FZD6, MAD1L1, PLA2G6, GPR65, GALR3, RGS5, PIK3R3, ENC1, HAT1, DEGS1, KHSRP, SOCS1, DYNLL1, PEA15, TNFSF10, SUCLA2, IL18R1, NRP1, CFLAR, PROM1, MBD2, TRPA1, NOL3,
F2RL3, ERDA1, RGN, P2RX6, SYNGR1, HTR3B, SLC33A1, LGI1, GPR55, HMGN3, CD163, PPIG, CDYL, AIM2, FHL5, ATG5, ROCK2, CABP1, TBX4, GDF15, NPEPPS, EEF1E1, CCL4L2, GTF2IRD1, NR1D1,
ISG15, FEZ1, WSCD2, KDM4A, PCLAF, BMS1, DAZAP2, KEAP1, ZBTB24, SV2A, CASP8AP2, HDAC6, ARL4C, BCAP31, EBI3, ATP6AP2, ZNF197, RCL1, LHFPL6, ALYREF, RIDA, LILRB2, TNIP1, AKR1A1, RBM14,
TOMM40, FST, UNC13B, DEAF1, GLRX3, SLCO1B1, MYL12A, SLC12A7, CHL1, NES, CYSLTR1, WASF3, CPLX2, CPLX1, CYP46A1, MALT1, PNPLA6, UTS2, RAB40B, ADAMTS13, CACFD1, NUDT6, PSIP1, ACOT7, NLGN4Y,
MMRN1, SEPHS1, P2RX2, SORCS3, PPRC1, PEG10, MCF2L2, PHF8, KDM6B, SSPOP, NBEAL2, SIK2, ARC, WWC1, KCNH4, CABIN1, LPAR3, SMUG1, PDSS1, CD2AP, TSSK2, PANX1, NGEF, PRDX5, MTHFD1L,
SOSTDC1, KANK2, LRIT1, TES, CLEC4E, FGF21, SLC17A5, AGO1, SMR3A, FGF22, NPTN, SIGLEC7, UQCRQ, CACYBP, IL37, DISC2, GPKOW, HPGDS, BHLHE22, RABGEF1, MCAT, APOBEC3C, FLVCR1, SETD2, PRSS50,
CD274, PSAT1, A1CF, NXPH1, ZNF354C, IL22, ITSN2, GEMIN4, DHH, AADAT, NUSAP1, IGF2-AS, MZB1, KCNK9, ZBTB7A, ATRAID, HACD3, SIRT6, PEX5L, GHRL, INPP5K, MAP3K20, SLCO1C1, TREM1, TERF2IP,
NLGN3, TOLLIP, KRT20, DGCR8, EPB41L4A-DT, TMEM106B, CRLS1, NDE1, PGPEP1, CC2D1A, MKS1, LAMTOR1, CDCA8, APPL2, FBXW7, SLC29A3, CHDH, MEG3, PLXNA3, RNPC3, ENAH, TRERF1, USE1, LTB4R2, TWNK,
CHPT1, PNPLA2, SLC4A10, RNF150, KIDINS220, NLGN2, STIM2, RNF213, GRHL3, SQOR, SIGIRR, SCPEP1, LGR6, SLC5A7, GAS5, SRR, RNF123, XYLT2, CIAO3, GORASP1, IL25, WNK1, UBE2Z, GGCT, ASPSCR1,
MMEL1, KREMEN2, CHPF, PPP1R3B, NEIL1, VTCN1, SHCBP1, EHMT1, CAMKMT, TNIP3, DHDDS, STN1, VCPIP1, ARMC9, ALPK1, WDR26, FLAD1, PPP1R2C, DNAJC5, LPAL2, ZBP1, TMX1, NDEL1, MAP1LC3B, ROPN1L,
TSSK1B, SPNS1, PPP1R1B, CAPNS2, PPP1R9B, FOXD2-AS1, PTPN5, ABCC11, DIXDC1, OTULIN, CREB3L1, DEPDC7, NLRP12, MUC16, OPN4, FOXQ1, TP53INP1, MYL12B, PRRT2, BATF2, MRGPRX3, MRGPRX4, SLC16A10, RLN3, ANTXR2,
TPPP2, USH1G, INO80C, TSACC, KCNH8, GPR151, BPIFA2, NRG4, TICAM1, ADIG, CREBRF, ABCA13, OTUD7A, OXER1, ZNF92, IDO2, NLRP6, CLYBL, DCP1B, GPRC6A, CACNA1G-AS1, PCSK9, NEGR1, MRGPRX1, ASPM,
NPAS4, DAOA, DAOA-AS1, STK32C, OR10A4, PGP, HCCAT5, NKPD1, RSPO1, BTBD8, STPG4, SNHG15, SCARA5, CELIAC2, TAAR6, CELIAC5, C1QTNF9, ASPNAT, TSPAN33, ACTBL2, IGFBPL1, PWAR4, HCN1, ENHO, MALAT1,
NPSR1, ACF, CCL4L1, MUC21, SMIM10L2A, SHC4, FENDRR, CIMT, MIRLET7B, MIRLET7C, MIRLET7D, MIRLET7E, MIR106B, MIR107, MIR126, MIR140, MIR142, MIR143, MIR18A, MIR182, MIR183, MIR185, MIR192, MIR200A, MIR27A,
MIR29B1, MIR29B2, MIR29C, MIR301A, POTEKP, VN1R17P, GPR166P, MIR133B, MIR330, MIR370, MIR382, MIR424, MIR511, MIR202, MIR493, MIR499A, MIR503, POTEM, SMIM10L2B, LINC00273, UCA1, KRT8P3, MIR454, TLX1NB, HOTAIR,
ZGLP1, MIR708, LINC02347, MIR1908, CASP12, RBM14-RBM4, TMX2-CTNND1, P2RX5-TAX1BP3, MIR4646, H3P12, MIR5695, PGR-AS1, LOC102723971, CASC21, ERICD, BISPR, H3P10

UMLS: C0344315
